Set: TG(18:2(9Z,12Z)/18:4(6Z,9Z,12Z,15Z)/20:3n6)
Species: Homo sapiens
Database: Harmonizome dataset HMDB Metabolites of Enzymes
Link: http://www.hmdb.ca/metabolites/HMDB52759
Set type: metabolite
Association: protein-metabolite associations by manual literature curation
Measurement: association by literature curation

Genes (34):
APOA1, APOA4, APOA5, APOB, APOC3, APOE, CD36, CEL, CES1, CETP, CPT1A, CPT1B, CPT2, DGAT1, DGAT2, LIPA, LIPC, LIPE, LIPF, LIPG, LPL, MGLL, MOGAT1, MOGAT2, MOGAT3,
MTTP, P4HB, PLB1, PNLIP, PNLIPRP1, PNLIPRP2, PNPLA3, PNPLA4, SLC27A1
